Organism: Macaca mulatta
Source: Gene Ontology annotations
Aspect: molecular function
Evidence codes: IBA biological aspect of ancestor

Genes annotated directly (1):
- SLC25A10 (solute carrier family 25 member 10): enables, IBA

GO term: thiosulfate transmembrane transporter activity
Enables the transfer of thiosulfate ions, HS2O3(1-), from one side of a membrane to the other.
Identifier: GO:0015117
Synonyms: thiosulphate transporter activity
Parent terms: is a sulfur compound transmembrane transporter activity
